# regulation of chemotaxis (GO:0050920)

Organism: Caenorhabditis elegans
Source: WormEnrichr library GO Biological Process GeneRIF
Set type: genes linked to the term through PubMed papers that mention both

Genes (32):
- tax-4 (Cyclic nucleotide-gated channel)
- rbg-3 (Rab-GAP TBC domain-containing protein)
- sax-3 (Protein sax-3)
- egl-30 (Guanine nucleotide-binding protein subunit alpha)
- alr-1 (Homeobox ARX homolog alr-1)
- osm-3 (Osmotic avoidance abnormal protein 3)
- tbx-2 (T-box protein 2)
- goa-1 (Guanine nucleotide-binding protein G(o) subunit alpha)
- rab-5 (small monomeric GTPase)
- daf-16 (Forkhead box protein O)
- msra-1 (peptide-methionine (S)-S-oxide reductase)
- ocr-2 (Ion transport domain-containing protein)
- che-3 (Cytoplasmic dynein 2 heavy chain 1)
- adr-2 (Double-stranded RNA-specific adenosine deaminase adr-2)
- let-60 (Ras protein let-60)
- crh-1 (CREB homolog crh-1)
- daf-2 (Insulin-like receptor subunit beta;Protein kinase domain-containing protein;receptor protein-tyrosine kinase)
- nphp-4 (uncharacterized protein)
- trt-1 (Telomerase reverse transcriptase)
- tub-1 (Tubby protein homolog 1)
- unc-40 (Netrin receptor unc-40)
- nep-2 (Neprilysin-2)
- osm-9 (Ion transport domain-containing protein)
- npr-9 (Galanin-like G-protein coupled receptor npr-9)
- eat-2 (Neuronal acetylcholine receptor subunit eat-2)
- mks-3 (Meckelin)
- snet-1 (Protein snet-1)
- tax-6 (Serine/threonine-protein phosphatase 2B catalytic subunit)
- clec-41 (Cubilin)
- arr-1 (Beta-arrestin arr-1)
- rab-7 (Ras-related protein Rab-7a)
- glr-1 (Glutamate receptor 1)
